Pathway: intrinsic apoptotic pathway
Species: Homo sapiens
Database: Rat Genome Database Pathway Ontology annotations
Description: The apoptotic pathway involving organelles, primarily the mitochondrion and endoplasmic reticulum (ER), and involving the pro- and anti-apoptotic members of the Bcl family of proteins, cytochrome C, formation of the apoptosome and activation of caspases.
Identifier: PW:0000104
Parent terms: is a apoptotic cell death pathway
Evidence codes: ISO sequence orthology; TAS traceable author statement

Genes annotated directly (28):
- APAF1 (apoptotic peptidase activating factor 1): ISO PMID:18931364
- BAD (BCL2 associated agonist of cell death): TAS PMID:19641503; ISO PMID:15632274
- BAK1 (BCL2 antagonist/killer 1): TAS PMID:17322918; ISO PMID:18817839
- BAX (BCL2 associated X, apoptosis regulator): TAS PMID:17322918; ISO PMID:15632274; ISO PMID:18817839; 2 more
- BBC3 (BCL2 binding component 3): TAS PMID:19641503; ISO PMID:19095966
- BCL2 (BCL2 apoptosis regulator): TAS PMID:17322918; ISO PMID:15632274; ISO PMID:18931364; 1 more
- BCL2A1 (BCL2 related protein A1): TAS PMID:17322918
- BCL2L1 (BCL2 like 1): TAS PMID:17322918; ISO PMID:15632274; ISO PMID:18959742
- BCL2L10 (BCL2 like 10): TAS PMID:17322918
- BCL2L11 (BCL2 like 11): TAS PMID:19641503
- BCL2L2 (BCL2 like 2): TAS PMID:17322918; ISO PMID:18817839
- BID (BH3 interacting domain death agonist): TAS PMID:19641503; ISO PMID:18090083; ISO PMID:18931364
- BIK (BCL2 interacting killer): TAS PMID:19641503
- BMF (Bcl2 modifying factor): TAS PMID:19641503
- BNIP1 (BCL2 interacting protein 1): TAS PMID:19641503; ISO PMID:12714334
- BNIP3 (BCL2 interacting protein 3): TAS PMID:19641503; ISO PMID:14972662
- BNIP3L (BCL2 interacting protein 3 like): TAS PMID:19641503
- BOK (BCL2 family apoptosis regulator BOK): TAS PMID:17322918; ISO PMID:9356461
- CASP3 (caspase 3): TAS PMID:17082813; ISO PMID:17869439; ISO PMID:18090083; 2 more
- CASP7 (caspase 7): TAS PMID:17082813
- CASP9 (caspase 9): TAS PMID:17082813; ISO PMID:17869439; ISO PMID:18090083; 2 more
- CYCS (cytochrome c, somatic): ISO PMID:18817839; ISO PMID:18931364
- FAS (Fas cell surface death receptor): ISO PMID:17195944
- HRK (harakiri, BCL2 interacting protein): TAS PMID:19641503; ISO PMID:10075695; ISO PMID:17428807
- HTRA2 (HtrA serine peptidase 2): ISO PMID:16978742
- MCL1 (MCL1 apoptosis regulator, BCL2 family member): TAS PMID:17322918; ISO PMID:9356461
- PMAIP1 (phorbol-12-myristate-13-acetate-induced protein 1): TAS PMID:19641503; ISO PMID:18959742
- XIAP (X-linked inhibitor of apoptosis): ISO PMID:17869439
